regulation of macrophage differentiation
Homo sapiens, Harmonizome dataset GO Biological Process Annotations

Any process that modulates the frequency, rate or extent of macrophage differentiation. (Gene Ontology, GO_0045649)

Link: http://amigo.geneontology.org/amigo/term/GO:0045649
Set type: biological process
Association: gene-biological process associations from curated gene annotations
Measurement: association by literature curation

Genes (18):
- INHA (inhibin subunit alpha)
- RIPK1 (receptor interacting serine/threonine kinase 1)
- RB1 (RB transcriptional corepressor 1)
- IL34 (interleukin 34)
- INHBA (inhibin subunit beta A)
- C1QC (complement C1q C chain)
- ZBTB46 (zinc finger and BTB domain containing 46)
- GATA2 (GATA binding protein 2)
- PTPN2 (protein tyrosine phosphatase non-receptor type 2)
- THOC5 (THO complex subunit 5)
- ADIPOQ (adiponectin, C1Q and collagen domain containing)
- LIF (LIF interleukin 6 family cytokine)
- FADD (Fas associated via death domain)
- PF4 (platelet factor 4)
- CSF1 (colony stimulating factor 1)
- ID2 (inhibitor of DNA binding 2)
- PRKCA (protein kinase C alpha)
- CASP8 (caspase 8)
